Organism: Mus musculus
Source: Mouse Genome Informatics, Mammalian Phenotype annotations of single-gene genotypes

Genes whose perturbation gives this phenotype (2):
- Aifm1 (apoptosis-inducing factor, mitochondrion-associated 1): Aifm1<Hq>/Aifm1<Hq> PMID:12353028; Aifm1<Hq>/Y PMID:12353028
- Asic3 (acid-sensing ion channel 3): Asic3<tm1Pho>/Asic3<tm1Pho> PMID:19117938

Phenotype: amacrine cell degeneration
a retrogressive impairment or destruction of one of the three types of interneurons found in the inner nuclear layer of the mature retina; they integrate, modulate, and interpose a temporal domain in the visual message presented to the retinal ganglion cells, with which they synapse in the inner plexiform layer
Identifier: MP:0008103
Synonyms: amacrine neuron degeneration
Parent terms: is a neuron degeneration; is a abnormal amacrine cell morphology
